Organism: Homo sapiens
Source: GenCC gene-disease validity submissions

Genes (7):
- PGAP2 (post-GPI attachment to proteins 2): supportive (autosomal recessive, Orphanet) PMID:23561846 PMID:23561847
- PGAP3 (post-GPI attachment to proteins phospholipase 3): supportive (autosomal recessive, Orphanet) PMID:24439110
- PIGL (phosphatidylinositol glycan anchor biosynthesis class L): supportive (autosomal recessive, Orphanet) PMID:25706356
- PIGO (phosphatidylinositol glycan anchor biosynthesis class O): supportive (autosomal recessive, Orphanet) PMID:22683086
- PIGV (phosphatidylinositol glycan anchor biosynthesis class V): supportive (autosomal recessive, Orphanet) PMID:24129430
- PIGW (phosphatidylinositol glycan anchor biosynthesis class W): supportive (autosomal recessive, Orphanet) PMID:24367057
- PIGY (phosphatidylinositol glycan anchor biosynthesis class Y): supportive (autosomal recessive, Orphanet) PMID:26293662

Disease: hyperphosphatasia-intellectual disability syndrome
Identifier: MONDO:0016596
